Organism: Mus musculus
Source: UniBind robust binding sites (part 4 of 7)
Method: ChIP-seq peaks with a well-placed motif match, within 1000 bases of a transcription start site; from most of the collection's experiments

Genes with a site, most supported first, continued:
H2-DMa, H2-DMb2, H2-DMb1, Tap1, Psmb9, H2-Ob, H2-Ab1, H2-Eb1, ENSMUSG00000092415, Tsbp1, ENSMUSG00000082103, Btnl4, Pbx2, Ager, Rnf5, Ppt2, Gm20460, Prrt1, Fkbpl, Gm20461, Cyp21a2-ps, Dxo, Whr1, Mir6971, Nelfe,
Skic2, Slc44a4, Neu1, Hspa1l, Hspa1a, Vars1, Vwa7, Msh5, Clic1, Mpig6b, Ly6g6c, Ly6g6f, Abhd16a, Ly6g5c, Csnk2b, Gpank1, Bag6, Prrc2a, Gm17705, Aif1, Atp6v1g2, Nfkbil1, Ddx39b, H2-Q10, ENSMUSG00000092409,
Sfta2, ENSMUSG00000093921, Ddr1, ENSMUSG00000086867, Ier3, Flot1, Mdc1, Nrm, Ppp1r18, 2310061I04Rik, Gm16279, Atat1, Mrps18b, Ppp1r10, Abcf1, Gm20508, Gm20530, ENSMUSG00000092240, Gm20546, Gm4252, Trim39, Trim26, Trim10, Rnf39, Ppp1r11,
Zfp57, Gabbr1, ENSMUSG00000092339, ENSMUSG00000092270, Or2i1, H2-M3, Or5v1b, ENSMUSG00000095188, Cenpq, Mmut, 1700071M16Rik, Gm25783, Clic5, ENSMUSG00000090048, Runx2, ENSMUSG00000073394, 4930564C03Rik, Gm35097, Cdc5l, B230354K17Rik, Gm25008, 1600014C23Rik, F630040K05Rik, Gm49805, Vegfa,
Mrps18a, Mad2l1bp, Gtpbp2, Polr1c, Yipf3, Tjap1, Dlk2, Abcc10, Crip3, Slc22a7, Cul9, Rrp36, Ppp2r5d, Pex39, Tbcc, Ubr2, Mrps10, Gm20517, Bysl, Med20, Frs3os, Tfeb, Mdfi, ENSMUSG00000021545, A730006G06Rik,
Gm49946, Nfya, Oard1, ENSMUSG00000088483, Gm45330, Lrfn2, Mocs1, Gm20540, Daam2, AY702103, Gm49908, ENSMUSG00000102744, Gm37248, Gm19197, Efhb, ENSMUSG00000117111, Rab5a, ENSMUSG00000117006, Gm32055, St6gal2, Zfp119a, Zfp959, Zfp119b, Plin4, ENSMUSG00000106418,
Gm49879, A230051N06Rik, Ticam1, Arrdc5, Ptprs, Ranbp3, Ndufa11, Vmac, Dus3l, Clpp, Slc25a23, Dennd1c, Cd70, Gpr108, Trip10, Gm5815, Gm18521, Gm33890, Obox6-ps1, ENSMUSG00000089586, 4930405O22Rik, Fbxl17, Gm49862, Gm9300, A930002H24Rik,
Pja2, Tmem232, Ppp4r1, Ralbp1, Ndufv2, Washc1, Gm49932, 1700016K05Rik, Gm18961, Ptprm, Arhgap28, Gm49944, ENSMUSG00000117193, Epb41l3, ENSMUSG00000117053, Gm49895, Dlgap1, ENSMUSG00000097282, Gm9320, Gm49902, Gm16519, Gm41611, Gm4566, Spdya, Spdyaos,
Wdr43, ENSMUSG00000117637, Gm22858, Pcare, Gm49922, Gm49923, E330032C10Rik, Gm24475, Memo1, Birc6, Ttc27, Gm50020, Gm31818, Fam98a, Gm50099, Gm18366, Fez2, ENSMUSG00000061062, Cebpzos, Gm26957, Cyp1b1, Gm37555, Atl2, ENSMUSG00000088453, Gemin6,
Arhgef33, Gm10190, ENSMUSG00000117375, C230072F16Rik, Cox7a2l, Kcng3, Mta3, ENSMUSG00000117431, ENSMUSG00000117446, Gm49967, Gm19696, Gm49979, Ppm1b, Six3, Gm28528, Six2, ENSMUSG00000117422, Srbd1, Prkce, ENSMUSG00000071036, Gm29168, Gm15978, Stpg4, ENSMUSG00000117361, Msh2,
Kcnk12, Gm50040, Fbxo11, Gm4832, 1700116H05Rik, Gm38109, ENSMUSG00000117635, ENSMUSG00000073367, Gm49988, ENSMUSG00000105064, ENSMUSG00000117433, Gm22593, ENSMUSG00000117565, Jcad, Gm10556, Svil, Rpl27-ps3, Rab18, ENSMUSG00000094334, Gm18763, Wac, ENSMUSG00000117505, Gm7502, Gm4833, Gm35232,
Fzd8, Cetn1, Colec12, LOC118568368, Gm50079, Gm2424, Rock1, ENSMUSG00000117512, Greb1l, ENSMUSG00000105513, Esco1, Snrpd1, Mib1, Gm49968, Gprasp3, Riok3, Rmc1, Gm15956, Ttc39c, Osbpl1a, Gm49970, Gm18083, ENSMUSG00000117536, Gm50093, Gm29992,
Gm50097, Kctd1, ENSMUSG00000117613, E430002N23Rik, Cdh2, 1700001G01Rik, 4921533I20Rik, Gm50082, Gm7720, Ttr, Gm16090, B4galt6, Rnf138, Gm7758, Gm50049, Asxl3, ENSMUSG00000086287, Zfp397, Zscan30, Gm18085, Gm38410, Rmp24, Rprd1a, Slc39a6, Elp2,
Mocos, ENSMUSG00000088920, ENSMUSG00000114511, Celf4, Gm50304, ENSMUSG00000117604, Gm23674, Gm6643, ENSMUSG00000117345, Rit2, Syt4, Gm25396, Ammecr1l, Polr2d, Gm26533, Wdr33, Gpr17, ENSMUSG00000109232, Tex51, Gypc, Camk4, ENSMUSG00000097710, Stard4, Nrep, Gm10549,
Apc, Reep5, Pkd2l2, Fam53c, ENSMUSG00000118380, Gm50145, Gm50144, Slc23a1, ENSMUSG00000091842, Cxxc5, Nrg2, Hbegf, Tmco6, ENSMUSG00000065145, Pcdha9, Gm38097, Gm10544, Gm37446, Pcdhga7, Pcdhgb4, Pcdhgb7, Pcdhga11, Pcdhgc5, Gm38182, Gm29994,
Hdac3, Rell2, Mir6980, ENSMUSG00000118056, Dele1, 1700086O06Rik, Gm23205, Gnpda1, Gm50344, Ndfip1, Gm19100, ENSMUSG00000099488, Fgf1, Arhgap26, Gm15336, Gm15333, Kctd16, ENSMUSG00000117674, Gm50403, ENSMUSG00000117847, Gm18530, Lars1, Ppp2r2b, ENSMUSG00000084959, ENSMUSG00000117792,
Dpysl3, Gm94, ENSMUSG00000098284, Pggt1b, ENSMUSG00000046487, Cdo1, Ap3s1, Atg12, Gm8468, Gm41720, G630055G22Rik, Eno1b, Gm5839, Dmxl1, Gm52973, Pudp, Prr16, Snx2, Csnk1g3, Gm8594, 4933434P08Rik, Zfp608, Gm4221, AC163347.1, Gm26959,
Gm6944, Gramd2b, Gm8642, Mir1258, Spmip10, Lmnb1, ENSMUSG00000087597, Gm19500, Ctxn3, Ccdc192, 1700066O22Rik, ENSMUSG00000086607, ENSMUSG00000094901, Rbm22, Synpo, Rps14, Cd74, Mir7220, Pdgfrb, Slc26a2, ENSMUSG00000093026, Mir378a, Ppargc1b, Ablim3, Gm37774,
ENSMUSG00000117712, 2700046A07Rik, Gm50104, Gm19076, St8sia3, St8sia3os, Gm50338, Gm6978, Gm50228, Zfp532, Gm50234, Sec11c, Gm50256, Gm50175, Lman1, Gm15958, ENSMUSG00000088187, Mc4r, ENSMUSG00000118216, Gm50164, Gm50167, B430212C06Rik, Cidea, Spire1, ENSMUSG00000117891,
Mir145b, ENSMUSG00000088166, ENSMUSG00000110211, Ccdc68, ENSMUSG00000117984, Gm31908, ENSMUSG00000076941, Me2, Mbd1, Myo5b, Acaa2, ENSMUSG00000088689, Gm23119, Lipg, Gm23301, Snord58b, ENSMUSG00000094153, 2010010A06Rik, Gm10532, ENSMUSG00000118311, 2900057B20Rik, Skor2, Hdhd2, Pias2, St8sia5,
ENSMUSG00000073532, Gm50197, Ark2n, ENSMUSG00000056682, Slc14a2, Gm50176, Pard6g, Gm50195, Gm7447, ENSMUSG00000118373, Rbfa, ENSMUSG00000097593, Gm50209, Gm50211, Nfatc1, Mbp, ENSMUSG00000117888, 2210420H20Rik, Gm50356, Gm30889, Zfp516, 4930592I03Rik, Gm50416, Tshz1, Ptgr3,
Gm50309, Dipk1c, ENSMUSG00000089760, ENSMUSG00000089744, Gm5824, ENSMUSG00000094440, Gm50386, Gm46615, Gm5971, Gm50404, Rttn, Mir6359, Gm16296, Gm16297, Gm25418, ENSMUSG00000109923, Mrpl21, Ighmbp2, Gm23940, ENSMUSG00000117739, Unc93b1, Ndufv1, Gstp1, Cdk2ap2, Pitpnm1,
Tmem134, Aip, Cabp4, Gpr152, Tbc1d10c, Ppp1ca, Gm50230, Gm50251, Pold4, ENSMUSG00000117718, Grk2, Rce1, Dpp3, Npas4, Gm54420, Rin1, LOC132660285, Yif1a, Cnih2, Gal3st3, Tsga10ip, AI837181, Ccdc85b, Efemp2, Ap5b1,
Pcnx3, Map3k11, Gm50315, Fam89b, ENSMUSG00000098462, ENSMUSG00000098865, Tigd3, Dpf2, Gm42067, Vps51, Gm550, Sac3d1, Atg2a, Cdc42bpg, Nrxn2, Gm14965, ENSMUSG00000052188, Gm14968, Mir5046, Gm53015, Rps6ka4, Prdx5, Trmt112, Fkbp2, Dnajc4,
Fermt3, Gm54798, ENSMUSG00000096774, Spindoc, ENSMUSG00000099923, ENSMUSG00000095690, Plaat3, ENSMUSG00000118280, 9830166K06Rik, Chrm1, Gm25855, Gm24453, Gm24452, Gm23246, Gm22744, Gm25894, Gm22680, ENSMUSG00000108414, Wdr74, Stx5a, Tex54, Tmem223, Hnrnpul2, Ttc9c, Bscl2,
Gng3, Uqcc3, Eml3, Rom1, Tut1, ENSMUSG00000077055, Gm50321, Scgb2a2, Gm50322, Gm50345, Rab3il1, Best1, ENSMUSG00000064032, A430093F15Rik, Tmem132a, Ms4a20, Ms4a13, 4930526L06Rik, Ms4a6c, Stx3, Or10q3, Osbp, Or4d11, Or5a1, Or5an11,
Or5an1, Or5a3, Dtx4, ENSMUSG00000108974, Or9i14, Cep78, C130060C02Rik, Gm10819, Gna14, ENSMUSG00000118126, Foxb2, ENSMUSG00000099316, Gm50277, Trpm6, Rorb, Gm32750, Tmc1, Gm50236, Zfand5, Gm50255, 1110059E24Rik, Abhd17b, Trpm3, ENSMUSG00000098739, Gm50445,
Mamdc2, Cfap95, Ptar1, Gm50299, Gm50301, ENSMUSG00000096796, Gm50310, Fxn, Gm16216, Pip5k1bos, Foxd4, Dock8, Gm8825, Gm48775, Smarca2, 4931403E22Rik, Vldlr, ENSMUSG00000092617, Gm20407, Gm28228, Slc1a1, Cd274, Il33, Cstf2t, Prkg1,
Asah2, Sgms1os1, Atad1, Lipo3, ENSMUSG00000118513, Lipo2, Fas, Ch25h, Gm26902, Lipa, Ifit2, Slc16a12, ENSMUSG00000098742, Pank1, Hectd2, Ppp1r3c, Btaf1, Hhex, Exoc6, Cyp26a1, ENSMUSG00000118115, Myof, Ffar4, Rbp4, Fra10ac1,
Plce1, ENSMUSG00000114796, Sorbs1, Aldh18a1, Gm27042, Tm9sf3, Ankrd2, 4933411K16Rik, Avpi1, Mir3085, Gm25216, Pyroxd2, ENSMUSG00000117682, ENSMUSG00000117958, Mir6405, 1700039E22Rik, 4930414N06Rik, Mrpl43, Twnk, ENSMUSG00000117848, Kazald1, Btrc, ENSMUSG00000114673, Fbxw4, Oga,
Kcnip2, Gm6813, Hps6, Ldb1, Psd, Fbxl15, 2310034G01Rik, Gm24610, ENSMUSG00000118040, As3mt, H1f11-ps, Mir6995, ENSMUSG00000089004, Gm45352, Sorcs1, Gm50329, Xpnpep1, Gm30381, Gm10197, ENSMUSG00000097636, Shoc2, Bbip1, Gpam, ENSMUSG00000118099, Acsl5,
Zdhhc6, Vti1a, Tcf7l2, Habp2, Gm17197, Gm32441, Gm32492, Ccdc186, Tdrd1, Gm50271, ENSMUSG00000118178, Gm50279, Pnliprp1, Shtn1, Kcnk18, ENSMUSG00000110210, Gm50411, ENSMUSG00000092655, ENSMUSG00000117790, Fam171a1, Gm22005, Acbd7, Gm13184, Suv39h2, Fam107b,
Gm13181, ENSMUSG00000104284, Gm13189, 1700080N15Rik, Gm13175, ENSMUSG00000086430, ENSMUSG00000080820, Nudt5, Cdc123, Dhtkd1, Echdc3, Celf2, Gm13389, Gm24340, Gm13255, ENSMUSG00000095951, Gm13256, ENSMUSG00000025783, Taf3, ENSMUSG00000103570, Sfmbt2, Gm13261, Gm37343, Gm23877, ENSMUSG00000081693,
Prkcq, Gm13292, Gm13296, Pfkfb3, Gm17490, Gm37881, Il15ra, Itga8, E030013I19Rik, Gm13321, C1ql3, Gm38156, Gm37160, Cubn, Slc39a12, Cacnb2, ENSMUSG00000075525, ENSMUSG00000104106, Gm13367, Gm13368, Plxdc2, ENSMUSG00000085193, Nebl, Gm13324, Gm13330,
Commd3, Armc3, Msrb2, Ptf1a, ENSMUSG00000056329, Etl4, Arhgap21, Gpr158, Apbb1ip, Abi1, Acbd5, Gm13422, Gm13415, Cacna1b, Arrdc1, Dph7, ENSMUSG00000083796, Rnf208, Tmem210, Lrrc26, Grin1os, Uap1l1, Entpd2, Abca2, Paxx,
ENSMUSG00000118473, Lcn6, ENSMUSG00000087612, Gm13539, Gm13538, Glt6d1, Kcnt1, ENSMUSG00000082357, Nacc2, Dnlz, Inpp5e, Gm13568, Gm13358, Egfl7, Gm20532, Mir126a, Mir126b, Agpat2, Surf6, Med22, Rpl7a, Gm23969, Slc2a6, Mymk, Sardhos,
Gm25541, Gm13421, ENSMUSG00000086560, Olfm1, ENSMUSG00000087196, Pierce1, Mrps2, Gm22675, ENSMUSG00000083115, Cfap77, Ntng2, 6530402F18Rik, Slc27a4, Urm1, Mir219a-2, Mir219b, Set, Kyat1, Lrrc8a, ENSMUSG00000100747, Sh3glb2, Crat, 9330198N18Rik, Gm32316, Tor1a,
Usp20, Ass1, Prdm12, ENSMUSG00000085224, Lamc3, ENSMUSG00000090157, Pomt1, ENSMUSG00000086216, Dnm1, Ciz1, Slc25a25, Naif1, Gm37169, Eng, Mir1954, 6330409D20Rik, Cfap157, Slc2a8, Garnl3, Angptl2, ENSMUSG00000086939, ENSMUSG00000089596, Psmd5, Gm13448, Phf19,
ENSMUSG00000083533, ENSMUSG00000085599, Rab14, Glt6d2, Dab2ip, Ttll11, Or1n1b, Zbtb6, Rabgap1, Crb2, Nek6, Gm44183, ENSMUSG00000082931, ENSMUSG00000083722, ENSMUSG00000082508, Olfml2a, Gm18791, Gm13511, ENSMUSG00000098367, Kif5c, Gm13525, Lypd6b, Lypd6, Mmadhc, Gm13483,
Gm48908, Gm13497, 1700057H21Rik, Gm13490, Rbm43, Tnfaip6, Neb, Gm13521, Cacnb4, Gm25489, Kcnj3, Acvr1c, 5330411J11Rik, Tanc1, Wdsub1, ENSMUSG00000087181, Marchf7, Rpl10a-ps4, Ly75, ENSMUSG00000077464, Tank, Tbr1, Fap, Kcnh7, Gm13592,
Csrnp3, ENSMUSG00000087467, Gm49462, ENSMUSG00000116244, Gm13614, Klhl41, Fastkd1, Ppig, Phospho2, Cfap210, Sp5, Gad1, Gm13632, ENSMUSG00000088066, ENSMUSG00000084794, Map3k20, ENSMUSG00000088302, Rpl36a-ps4, Eif1-ps3, Sp3os, Sp3, Gm13666, Scrn3, Cirsr, Gm13708,
Chrna1os, Gm28640, ENSMUSG00000084791, Hoxd13, Hoxd3, ENSMUSG00000082152, Ift70a2, Rbm45, Prkra, Fkbp7, ENSMUSG00000105724, Ccdc141, Sestd1, Zfp385b, Gm13726, ENSMUSG00000054510, Gm14466, Cerkl, Itprid2, Pde1a, Frzb, Dusp19, Zfp804a, Gm13680, Gm13686,
Fam171b, Calcrl, Gm52948, Selenoh, Ypel4, Slc43a1, Cnot12, ENSMUSG00000085135, Or5ak4, Fads2b, Or5m11b, Or8aa1-ps1, Or5j1, Gm13730, ENSMUSG00000082908, Or12e13, Or5d16, Or4x6, Ptprj, Fnbp4, Agbl2, Nr1h3, Acp2, ENSMUSG00000086206, Lrp4,
Ckap5, Arhgap1, Zfp408, Ambra1, Gm9821, Gm13780, Mir1955, ENSMUSG00000081730, Large2, Cry2, ENSMUSG00000080860, Syt13, Trp53i11, Tspan18, Gm10804, Alx4, Accs, Gm13889, Mir129-2, Mir129b, Mir670, ENSMUSG00000075020, Lrrc4c, Iftap, Traf6,
ENSMUSG00000082328, Pamr1, Slc1a2, Gm37220, Abtb2, ENSMUSG00000078091, Cd59b, Cd59a, ENSMUSG00000082379, Cstf3, Tcp11l1, Depdc7, Ccdc73, Wt1, Paupar, Pax6, Elp4, Immp1l, Dnajc24, ENSMUSG00000074981, Gm14014, Gm13901, Arl14ep, ENSMUSG00000082113, Gm13925,
Gm20638, ENSMUSG00000082512, Fibin, Gm13940, Ryr3, Gm26505, ENSMUSG00000085448, 4930533B01Rik, Grem1, Scg5, Gm13973, Tmco5a, ENSMUSG00000087910, ENSMUSG00000099470, Rasgrp1, Gm13982, Gm25308, Thbs1, Fsip1, 1700054M17Rik, Gpr176, Eif2ak4, Bub1b, Disp2, Knstrn,
Ivd, Bahd1, ENSMUSG00000084802, Rpusd2, Knl1, Gm14137, Vps18, Dll4, Gm14207, Oip5os1, Nusap1, Oip5, ENSMUSG00000082029, Gm25857, Mga, Sptbn5, Ehd4, Vps39, Tmem87a, Ganc, Zfp106, Haus2, Lrrc57, AV039307, Ttbk2,
Mapda, Lcmt2, Tubgcp4, Zscan29, Ppip5k1, Ell3, Wdr76, Gm14020, Golm2, Gm14019, Duox2, Duoxa1, Bloc1s6, Bloc1s6os, Sqor, Slc24a5, Ctxn2, Fbn1, Eid1, Cops2, Galk2, Gabpb1, ENSMUSG00000098024, Usp50, Ciao1,
Tmem127, Dusp2, Mrps5, Zfp661, Mal, Morrbid, Spdye4c, ENSMUSG00000080789, Zc3h8, ENSMUSG00000082339, Vinac1, Ttl, ENSMUSG00000087151, Gm14029, Il1b, Il1bos, Sirpa, Tmc2, Snord110, Cpxm1, ENSMUSG00000077004, Lzts3, Ddrgk1, Slc4a11, Dnaaf9,
Spef1, Mavs, Pank2, Gm14233, Rnf24, ENSMUSG00000083671, ENSMUSG00000086831, Rassf2, Gpcpd1, Fermt1, ENSMUSG00000087585, ENSMUSG00000085709, Lamp5, Gm36967, ENSMUSG00000082849, ENSMUSG00000085504, Gm14071, Sptlc3, Gm14073, Sel1l2, Kif16bos, Pcsk2, Pcsk2os1, Bfsp1, ENSMUSG00000080711,
ENSMUSG00000084837, Zfp133-ps, Dtd1, Gm14092, Gm14114, ENSMUSG00000080844, Gm14106, ENSMUSG00000099304, Gm24221, Zfp120, ENSMUSG00000083964, Acss1, E130215H24Rik, Vsx1, Pygb, Fkbp1a, ENSMUSG00000087433, Snph, Tmem74bos, Psmf1, 4930556L07Rik, Slc52a3, Tcf15, Rbck1, Trib3,
Nrsn2, Sox12, Zcchc3, Defb23, Defb28, 1700030C14Rik, Mcts2, Id1, Dusp15, ENSMUSG00000089499, Plagl2, Pofut1, Nol4l, Bpifb6, Bpifa3, Bpifa5, Snta1, Actl10, Pxmp4, ENSMUSG00000085483, Pigu, Mir695, Acss2, Edem2, Uqcc1,
Nfs1, Romo1, Rbm39, Gm14252, ENSMUSG00000088637, Aar2, Dlgap4, Gm14169, 4930405A21Rik, Gm14247, ENSMUSG00000080880, Mtcl2, Src, ENSMUSG00000081740, ENSMUSG00000077990, Blcap, Bpi, Gm25129, Gm25187, Ralgapb, Sack1d, ENSMUSG00000104628, ENSMUSG00000083451, Mafb, Plcg1,
Lpin3, Gm16751, ENSMUSG00000087147, Gm25561, Gm11451, Tox2, Gdap1l1, Ada, A730032A03Rik, Matn4, Sdc4, Gm25512, Wfdc9, Spint5, Spata25, Zfp335, Zfp335os, Slc12a5, Gm14397, Slc35h1, Elmo2, Zfp663, Gm14437, Trp53rka, Eya2,
Zmynd8, Gm11465, ENSMUSG00000092796, Gm11468, ENSMUSG00000093063, Cse1l, Stau1, Kcnb1, 1110018N20Rik, ENSMUSG00000083661, Snai1, Gm11476, ENSMUSG00000085914, Gm20431, Peds1, Gm14321, Ptpn1, Gm14262, Gm14261, Zfp64, ENSMUSG00000086348, Gm14260, ENSMUSG00000080415, 4930529I22Rik, Bcas1os2,
ENSMUSG00000086970, 4930470P17Rik, ENSMUSG00000085158, Gm26489, Gm14641, Mc3r, Gm14273, Cstf1, Rtf2, LOC118568483, Tfap2c, ENSMUSG00000093160, Bmp7, Gm20490, Zbp1, Pmepa1os, Cimip1, Ppp4r1l-ps, ENSMUSG00000082519, Stx16, Gm10714, Gnasas1, ENSMUSG00000099106, ENSMUSG00000098342, ENSMUSG00000098535,
Atp5f1e, Zfp971, Phactr3, Ppp1r3d, Fam217b, Gm14294, 4930591A17Rik, Gata5os, Gata5, B230312C02Rik, Ntsr1, Dido1, ENSMUSG00000070461, Col20a1, Chrna4, Kcnq2, Gmeb2, Gm52976, Uckl1os, Uckl1, Lkaaear1, Oprl1, ENSMUSG00000082786, ENSMUSG00000094830, 1110015O18Rik,
Zfhx4, 4930555M17Rik, ENSMUSG00000103848, Pkia, Gm37918, Gm8826, Il7, Stmn2, 4930539M17Rik, ENSMUSG00000088229, C030034L19Rik, Gm38001, Fabp9, Gm37389, Gm37421, Gm38364, Gm8919, Ralyl, Gm8955, Lrrcc1, Rbis, Ca3, ENSMUSG00000103912, Mir124-2hg, Bhlhe22,
Dnajc5b, Hps3, Hltf, Gyg1, Nlgn1, Gm37659, Gm1527, Mir21b, Gm37557, ENSMUSG00000102574, Gm38066, Gm15462, Phc3, Gm6558, Kcnmb2, Zmat3, Gm37123, Zfp639, Gnb4, Gm23214, 4930419G24Rik, Gm37443, Gm24780, Ttc14, ENSMUSG00000106584,
Gm43077, Dnajc19, Sox2ot, Gm38505, Gm34599, Atp11b, Gm7741, ENSMUSG00000106096, Zfp267, Qrfpr, Gm42208, Gm17887, Adad1, ENSMUSG00000081705, Il21, Gm43822, Fgf2, ENSMUSG00000054779, 4930594O21Rik, Spry1, Gm42922, Gm5148, Gm42753, ENSMUSG00000106485, ENSMUSG00000105516,
Ankrd50, Fat4, ENSMUSG00000086181, Gm42786, Gm40040, Gm38274, Gm37533, Gm9723, Gm37597, ENSMUSG00000088535, Pcdh10, 2610316D01Rik, 1700027H10Rik, Pabpc4l, Gm7977, Gm37424, Pcdh18, ENSMUSG00000103012, Gm29230, 4930577N17Rik, Gm37342, Gm37675, Gm10728, ENSMUSG00000102808, Gm38132,
Gm37170, Gm2447, Gm43804, Gm23675, Trpc4, Supt20, Smad9, Sertm1, ENSMUSG00000105302, Nbea, Tm4sf1, ENSMUSG00000105452, Commd2, Ankub1, ENSMUSG00000105003, ENSMUSG00000104586, Tsc22d2, Serp1, Eif2a, ENSMUSG00000105226, Med12l, ENSMUSG00000036381, Gpr87, P2ry12, Igsf10,
Gm38186, Sucnr1, Mbnl1, P2ry1, ENSMUSG00000102564, B430305J03Rik, ENSMUSG00000103502, Mme, Miso1, Slc33a1, Vmn2r2, Vmn2r3, Kcnab1, Ssr3, ENSMUSG00000048916, ENSMUSG00000103513, Gm5847, ENSMUSG00000103620, Ccnl1, Gm37305, Gm36973, Ptx3, Gm17402, Ift80, Gm1647,
Ppm1l, Gm17213, ENSMUSG00000103815, Gm37901, Sis, Gm20754, Gm17836, Serpini1, Pdcd10, Gm37193, Lrrc77, ENSMUSG00000088463, Gm26420, Gask1b, Gm37892, Gm37971, Gria2, ENSMUSG00000103695, Ctso, Asic5, Gucy1b1, Sfrp2, Tmem131l, ENSMUSG00000085625, 1700036G14Rik,
Gatb, ENSMUSG00000085527, Gm38030, ENSMUSG00000044330, Sh3d19, Rps3a1, Gm37933, Dclk2, Cd1d1, Kirrel1, Lrrc71, Insrr, Prcc, Mettl25b, Isg20l2, Nes, Gpatch4, Naxe, Mef2d, Slc25a44, ENSMUSG00000103304, Ssr2, Khdc4, Gm43714, Rit1,
Syt11, ENSMUSG00000065236, Msto1, Rusc1, Entrep3, ENSMUSG00000086718, Gba1, Dpm3, ENSMUSG00000086389, Adam15, Dcst1, Adar, Ube2q1, 4632404H12Rik, ENSMUSG00000105082, Gm19710, Gm24608, Mir7669, Ltap1, Ubap2l, Cfap141, Rab13, Rps27, Gatad2b, ENSMUSG00000105350,
Snapin, Chtop, S100a3, S100a5, ENSMUSG00000077085, Gm38040, Gm18296, S100a11, S100a10, Them4, Tuft1, ENSMUSG00000085250, Cgn, Selenbp1, Pip5k1a, Lysmd1, Scnm1, Sema6c, Gm128, Gm4349, Hmgb1-ps5, Golph3l, Gm42671, Mcl1, Tars2,
Rprd2, Gm43375, Vps45, Mtmr11, H2ac21, H2bc21, H2ac20, Gm15444, ENSMUSG00000106431, H2ac18, Gm38227, ENSMUSG00000097299, ENSMUSG00000097539, ENSMUSG00000095260, Txnip, Ankrd34a, Rbm8a, 6330549D23Rik, Nudt17, Rnf115, Polr3c, Pdzk1, 4930442L01Rik, Or13l2, Chd1l,
Gm43075, Mir7225, ENSMUSG00000105245, Pde4dip, Notch2, Gm42819, Phgdh, Spag17, Gdap2, Wdr3, Gm42868, ENSMUSG00000087759, Gm43465, Ptgfrn, Cd2, Igsf3, Gm42939, Gm42938, Mab21l3, Nhlh2, Vangl1, Tspan2, Tspan2os, Nr1h5, Nras,
ENSMUSG00000089075, Gm43060, Gm43061, Gm15986, Olfml3, Gm10964, Hipk1, Dclre1b, Ap4b1, Gm43064, Gm43065, Phtf1, Phtf1os, Gm17956, ENSMUSG00000084653, Gm29572, Wnt2b, ENSMUSG00000105355, 4930564D02Rik, Kcnd3, Kcnd3os, Cimap3, ENSMUSG00000106093, Gm38244, Dennd2d,
2010016I18Rik, Dram2, Cept1, Gm38271, AI504432, Kcna10, Prok1, Lamtor5, Kcnc4, Csf1, ENSMUSG00000106426, ENSMUSG00000106359, Gstm7, Gstm6, Gstm2, Gstm1, Gm25592, Gnat2, Gnai3, Gpr61, Amigo1, Atxn7l2, Sypl2, ENSMUSG00000105961, Sort1,
Gm12523, Gm23336, Clcc1, Gm43097, Eeig2, Gm19185, Gm4859, ENSMUSG00000105588, Rnpc3, Gm43669, Dph5, A930005H10Rik, Extl2, Slc30a7, Dbt, Gm42940, ENSMUSG00000106125, Slc35a3, Gm43542, Palmd, 4930455H04Rik, Plppr4, ENSMUSG00000093054, ENSMUSG00000104703, Dpyd,
Gm43410, Gm9353, A730020M07Rik, 4930432M17Rik, Gm43608, F3, Gm43823, Abcd3, Bcar3, Fnbp1l, Gm43568, 4930447N08Rik, Arln, 4933405D12Rik, Mettl14, Gm22713, Prss12, ENSMUSG00000105784, ENSMUSG00000104670, Ndst3, Tram1l1, Gm22575, 1700006A11Rik, ENSMUSG00000077726, 1700003H04Rik,
Gm42825, ENSMUSG00000088099, Ndst4, Gm18916, Gm17225, ENSMUSG00000105233, ENSMUSG00000105116, Gm42525, Gm43355, Gm43354, Neurog2, ENSMUSG00000104888, Tifa, Gm43654, Gm43652, Elovl6, Gm35986, 6330410L21Rik, Mcub, Gm42663, Col25a1, Gm5982, ENSMUSG00000106095, ENSMUSG00000105331, Gm42880,
Gm22322, Arhgef38, Gm40153, Mir1895, ENSMUSG00000097911, Cenpe, Manba, 1700030L20Rik, Ddit4l, Mir6380, Gm40155, Dapp1, 4930579F01Rik, Adh4, Metap1, Gm43723, Tspan5, Gm43049, ENSMUSG00000106540, ENSMUSG00000089924, Pdlim5, Gbp7, Kyat3, Gm33758, Gm42705,
Gm42706, Gm2505, Lmo4, ENSMUSG00000104903, ENSMUSG00000106424, ENSMUSG00000104841, Gm43240, Znhit6, Gm43408, Bcl10, Dnai3, Mcoln3, Gm43334, Ctbs, Spata1, Gng5, Dnase2b, Uox, ENSMUSG00000048652, ENSMUSG00000106023, Adgrl2, Gm31121, Gm42949, Ptgfr, Gm43617,
Usp33, Zzz3, Ak5, Gm42710, ENSMUSG00000105023, St6galnac3, ENSMUSG00000058508, Acadm, Gm20389, Gm37890, ENSMUSG00000086708, ENSMUSG00000102322, Ankrd13c, Gm43486, Wls, Gm11784, Lyn, ENSMUSG00000083186, ENSMUSG00000085295, Gm11801, ENSMUSG00000086052, Tox, Ca8, Gdf6, Plekhf2,
Ccne2, Dpy19l4, Esrp1, ENSMUSG00000081884, Gm11822, ENSMUSG00000080663, ENSMUSG00000080359, Gm11819, Runx1t1, Pip4p2, Gm11837, Gm11844, Calb1, Nbn, Gm11860, Atp6v0d2, ENSMUSG00000086017, Nkain3, Gm24607, Gm37900, Pou3f2, ENSMUSG00000107859, Klhl32, Gm24977, ENSMUSG00000076977,
ENSMUSG00000084018, ENSMUSG00000086257, Epha7, ENSMUSG00000085522, ENSMUSG00000083872, Bach2os, Mdn1, Lyrm2, Gabrr2, ENSMUSG00000082649, Akirin2, ENSMUSG00000082709, Mob3b, C9orf72, ENSMUSG00000084828, Gm12365, Mir873a, Mir873b, Lingo2, Gm12371, Rigi, Tzmp1, 4933428C19Rik, Aptx, ENSMUSG00000056412,
ENSMUSG00000094959, ENSMUSG00000095871, Mir5123, Nfx1, Gm25637, Aqp3, Gm12402, ENSMUSG00000082186, Gm22888, Enho, Gm12406, Cntfr, Arid3c, Ccl27a, Dnajb5, ENSMUSG00000096974, Atp8b5, Cimip2b, Tesk1, Ccdc107, Rmrp, Ca9, Tln1, Creb3, Npr2,
ENSMUSG00000092675, Spag8, Fam221b, Tmem8b, ENSMUSG00000088947, Or13c7d, Or13c7e, Or13c7, Clta, Gne, Melk, Gm12677, Gm24376, ENSMUSG00000102880, 5730488B01Rik, 1700055D18Rik, Zbtb5, Polr1e, Gm22055, Gm12411, Gm12408, ENSMUSG00000083685, Tmod1, Xpa, ENSMUSG00000080816,
Nans, Gm568, Galnt12, Gm22670, Rnf20, Cylc2, ENSMUSG00000082267, Gm12466, ENSMUSG00000089717, Or13c9, Fktn, Tmem38b, n-R5s185, Gm23745, Gm12469, ENSMUSG00000085020, ENSMUSG00000082613, Actl7b, Actl7a, Gm22300, Tmem245, Frrs1l, Gm12530, Ptpn3, 1700042G15Rik,
ENSMUSG00000089286, Svep1, Lpar1, Ecpas, Ptgr1, Ugcg, Hsdl2, Inip, Snx30, Gm12543, Slc46a2, Mup3, ENSMUSG00000085404, Gm12910, Zfp37, Prpf4, Cdc26, Rnf183, ENSMUSG00000085223, Zfp618, Col27a1, Akna, Tmem268, Tex53, Gm24234,
Gm11482, 8030451A03Rik, Tnc, Pappa, Tlr4, Gm11225, Cdk5rap2, ENSMUSG00000088367, Tle1, Aldoart1, Rasef, ENSMUSG00000085034, Kdm4c, ENSMUSG00000085482, Ptprd, ENSMUSG00000110373, B230208B08Rik, Gm11261, ENSMUSG00000092661, Gm11266, ENSMUSG00000084851, Gm11268, Cntln, Gm12646, Mir491,
Ifnb1, Ifna12, Gm49890, Gm12634, ENSMUSG00000081876, Izumo3, Gm12655, Gm12656, ENSMUSG00000085835, Fggy, I0C0044D17Rik, Gm12851, Gm12852, Gm12681, Ube2u, Cachd1, Gm22100, Gm24468, Jak1, 0610043K17Rik, Leprot, Prame62, Sgip1, Dynlt5, BB031773,
Slc35d1, Gm44037, Oma1, Gm12716, Dab1, ENSMUSG00000083780, Gm12730, Gm37253, Pcsk9, Tmem61, Ttc4, Cyb5rl, Tmem59, Tceanc2, Lrrc42, Ift25, ENSMUSG00000085549, Lrp8, Lrp8os3, Lrp8os2, Czib, 4930407G08Rik, Scp2, Gpx7, Tut4,
Kti12, Osbpl9, Ttc39a, Ttc39aos1, Gm12811, Faf1, Foxe3, Stil, Cyp4x1, Cyp4x1os, Tex38, Atpaf1, Tmem275, Faah, Nsun4, Tmem69, Ccdc163, Mmachc, Eif2b3, Dynlt4, Best4-ps, ENSMUSG00000095676, Rnf220, ENSMUSG00000087228, ENSMUSG00000087807,
Dmap1, Slc6a9, Ccdc24, Atp6v0b, Artn, St3gal3, Tie1, Or13p10, Or10ak13, Or10ak11, Or10ak10-ps1, Or10ak9, Or10ak8, Or10ak7, Gm12861, Gm12868, Tmem269, ENSMUSG00000085203, Gm50484, Gm12954, Gm12959, Edn2, Zfp69, Zmpste24, Gm12880,
Ppt1, Cap1, Mfsd2a, ENSMUSG00000086443, Oxct2b, Ppie, Pabpc4, Oxct2a, Bmp8a, Gm12926, 1700021L23Rik, ENSMUSG00000084526, Maneal, Epha10, 1700125G02Rik, Dnali1, Snip1, Zc3h12a, Grik3, Trappc3, Col8a2, Tekt2, Gm12934, Ago4, Zmym4,
Zmym6, Gja4, Gjb3, Gjb4, CK137956, Tlr12, Phc2, A3galt2, Zfp362, ENSMUSG00000084011, Azin2, Ak2, Gm15906, Yars1, S100pbp, Nhsl3, Rbbp4, Zbtb8os, Bsdc1, Tmem234, Eif3i, Dcdc2b, Iqcc, Ccdc28b, Txlna,
Kpna6, 1700003M07Rik, Adgrb2, Col16a1, ENSMUSG00000085517, Pef1, Hcrtr1, Fabp3, ENSMUSG00000073752, Pum1, Snord85, ENSMUSG00000086548, ENSMUSG00000078531, Ptpru, Mecr, ENSMUSG00000070717, Gm37711, Ythdf2, ENSMUSG00000077323, Gm28872, Snora44, Snora16a, Snhg12, ENSMUSG00000105911, ENSMUSG00000064949,
ENSMUSG00000080615, Snora73a, Snora73b, Snhg3, Med18, Smpdl3b, Ppp1r8, Fgr, Ahdc1, Map3k6, Slc9a1, Mir5122, Tent5b, Gpatch3, Rps6ka1, Dhdds, Crybg2, Zpld2, Gm30191, Fam110d, Pafah2, 1700021N21Rik, Mtfr1l, Selenon, Mir6403,
Man1c1, Maco1, Runx3, Rcan3, Stpg1, Grhl3, ENSMUSG00000088179, 1700029M20Rik, ENSMUSG00000082743, Myom3, Gm13006, Fuca1, Hmgcl, Gale, Gm13008, Id3, Luzp1, Kdm1a, Tex46, Gm12986, Gm22180, Gm37583, Ephb2, Zbtb40, Ldlrad2,
Usp48, Ece1, 1700095J12Rik, Hp1bp3, Pla2g2c, Ubxn10, Pla2g2d, Pla2g5, Tmco4, Gm16287, Aldh4a1, Gm13028, 4933427I22Rik, Gm13016, Gm13026, Arhgef10l, 4930515B02Rik, Sdhb, Mfap2, Crocc, Necap2, ENSMUSG00000097620, Fbxo42, ENSMUSG00000085395, Epha2,
Gm13076, Srarp, AI507597, Tmem82, Ddi2, Efhd2, Gm29367, ENSMUSG00000085922, Pramel12, ENSMUSG00000083708, Cfap107, Dhrs3, Mfn2, Plod1, Nppa, Gm13054, ENSMUSG00000078494, Mad2l2, Fbxo6, Fbxo44, Disp3, Mtor, Srm, Ciroz, ENSMUSG00000086606,
Dffa, Kif1b, Ube4bos2, Ube4b, Tmem274, Ctnnbip1, Clstn1, Pik3cd, Slc25a33, Gm16188, Gm13070, Spsb1, H6pd, Gpr157, ENSMUSG00000082140, Eno1, Rere, Park7, Tnfrsf9, Vamp3, Gm13090, Gm37141, Klhl21, Gm9768, Espn,
Acot7, ENSMUSG00000098385, Gm13096, Rnf207, Gm13645, Gm13173, Gm13174, BC039966, Gm13117, Wrap73, Prdm16, Prdm16os, Prxl2b, Plch2, Pex10, Ski, Gabrd, Tmem52, Nadk, Cdk11b, Gm16023, Mmp23, Ssu72, Aurkaip1, Mxra8,
Ints11, Cptp, Acap3, Pusl1, Ube2j2, Sdf4, B3galt6, Ttll10, Mir200b, Plekhn1, Mir7658, ENSMUSG00000106658, Cdk6, ENSMUSG00000106588, Gm42435, 1700109H08Rik, Krit1, Ankib1, Rps4x-ps, Gm43727, Gm43841, Tex47, Zfp804b, Sri, Gm23993,
Adam22, Dmtf1, Gm24666, Gm31831, Sema3d, Sema3e, Pclo, Gm21999, Sema3c, Cd36, ENSMUSG00000106240, Rpl31-ps5, Phtf2, Tmem60, A630072M18Rik, Gm18830, Gm43215, Fam185a, Ccdc146, Armc10, Fbxl13, Gm16113, Reln, ENSMUSG00000106181, Gm43169,
5031425E22Rik, Srpk2, ENSMUSG00000096832, ENSMUSG00000105987, Gm22054, Snhg26, ENSMUSG00000095205, Gm18038, Nup42, Gm5575, Kcnh2, Cdk5, Slc4a2, Tmub1, ENSMUSG00000105858, Nub1, ENSMUSG00000089475, Prkag2os1, 1500035N22Rik, 2900005J15Rik, ENSMUSG00000092344, Gm7361, 4930584F24Rik, Speer4b, Paxip1,
Gm10290, Mnx1, Selenoi, ENSMUSG00000085099, Otof, Cimip2c, Cib4, Gm9899, ENSMUSG00000087258, Tmem214, Ucn, Mpv17, Zfp513, Nrbp1, Gm9970, Gm43659, Gpn1, ENSMUSG00000107142, Gm43660, AI839979, Gm43809, Gm10463, Plb1, Gm43852, Gm43692,
Prr14l, Depdc5, Slc5a1, ENSMUSG00000081618, Spon2, Maea, Uvssa, Tmem129, Tacc3, Fgfr3, ENSMUSG00000106896, Gm42851, Gm43457, Tnip2, Sh3bp2, Gm42867, ENSMUSG00000085166, Msantd1, Gm43791, Dok7, E130018O15Rik, Hmx1, Gm43377, Trmt44, Ablim2,
Afap1, H2af-ps1, Gm40318, Mrfap1, ENSMUSG00000057290, Cytl1, Msx1, Gm20052, Otop1, Slc2a9, Gm22249, ENSMUSG00000086422, Zfp518b, ENSMUSG00000106851, Hs3st1, ENSMUSG00000106865, ENSMUSG00000106813, Gm43020, ENSMUSG00000087290, Cc2d2a, Fbxl5, Gm43182, Gm42555, Gm7882, Gm43183,
Gm42966, Gm42983, Gm43114, Gm36017, D5Ertd615e, Gm43303, 4930405L22Rik, Slit2, ENSMUSG00000092309, Gm20475, Gm42537, Kcnip4, Gm42769, Adgra3, Gm42460, ENSMUSG00000105020, Gm43016, Mir6417, Gm43176, Gm3519, Ccdc149, Lgi2, Pi4k2b, Slc34a2, ENSMUSG00000090642,
ENSMUSG00000077316, Sel1l3, ENSMUSG00000088646, Rbpj, Cckar, Gm43268, Pcdh7, Gm42635, Gm43045, Gm43382, Dthd1, Nwd2, Pgcka1, Pgm2, Gm22559, C030018K13Rik, ENSMUSG00000118495, Klhl5, Ugdh, Gm42727, ENSMUSG00000106768, Chrna9, ENSMUSG00000093070, Rbm47, Gm43323,
Gm43772, ENSMUSG00000107125, Gm43790, Gm43793, Gm43280, Limch1, Gm33167, Slc30a9, Shisa3, ENSMUSG00000106947, Gm42735, Gm42466, Gm42736, Gabrg1, Gabrb1, ENSMUSG00000105489, ENSMUSG00000093400, Zar1, Nipal1, Gm10135, Slc10a4, 1700071G01Rik, Gm17207, Gm42734, Ociad1,
Gm42732, ENSMUSG00000107272, ENSMUSG00000106958, Cwh43, Dcun1d4, Sgcb, Gm43799, Spata18, Gm15982, Gm42802, ENSMUSG00000106704, Gm18345, Kit, Gm38180, Kdr, ENSMUSG00000106756, Srd5a3, Clock, Gm43658, Gm7467, Cracd, Aasdh, ENSMUSG00000072852, Spink2, Rest

Transcription factor: Rfx1 (regulatory factor X, 1 (influences HLA class II expression))
